ankyrin-B-related cardiac arrhythmia
Danio rerio, Alliance of Genome Resources disease annotations

A heart disease characterized by a broad spectrum of cardiac arrhythmias including; bradycardia, sinus arrhythmia, delayed conduction/conduction block, idiopathic ventricular fibrillation, and catecholaminergic polymorphic ventricular tachycardia that has material basis in heterozygous mutation in the ANK2 gene on chromosome 4q25-q26.

Identifier: DOID:0111700
Synonyms: ANK2-RELATED DISORDER; ankyrin-B syndrome
Parent terms: is a autosomal dominant disease; is a Cardiac Arrhythmias
Evidence codes: IEA electronic annotation

Associated genes (2):
- ank2a (ankyrin 2a, neuronal): implicated via orthology, IEA based on ANK2 (Hsa), Ank2 (Mmu)
- ank2b (ankyrin 2b, neuronal): implicated via orthology, IEA based on ANK2 (Hsa), Ank2 (Mmu)
